gga-miR-12254-3p
Gallus gallus, miRDB v6.0

Method: targets predicted by MirTarget, scored from 50 to 100; a score above 80 is most likely real

Predicted targets, score 80 to 90 (32):
AKAP12, BLMH, CHRAC1, CSF2RA, DNAJC6, FBXO5, FLNB, GFPT1, GRHL2, KLHL15, MAP4K3, MBIP, METTL21A, OLFML1, PCF11, PIP5K1A, PLD4, PRDM4, PRKAB1, PRKCA, SF3B1, SLC38A2, SMAP1, STARD9, STOX2,
TMEM59, TMEM68, TRIP12, YWHAE, YWHAG, ZC3H12B, ZNF800

Predicted targets, score 90 to 100 (10):
ZFX, UGGT2, RGS12, SEMA3A, PKP1, FAM78B, ADAM10, UNC5D, CHRNA5, RAB3GAP1

Transcript models since retired from RefSeq, score 80 or more (18):
- XM_004935624
- XM_004940151
- XM_004941065
- XM_004945308
- XM_015276553
- XM_015276555
- XM_015276556
- XM_015277235
- XM_015279667
- XM_015281327
- XM_015281331
- XM_015284942
- XM_015285474
- XM_015286421
- XM_015289359
- XM_015297810
- XM_015297811
- XM_015298865
